glomerulus development
Homo sapiens, miEAA, miRPathDB GO Biological process mature

microRNAs (15):
hsa-miR-302b-5p hsa-miR-302d-5p hsa-miR-184 hsa-miR-34c-5p hsa-miR-200c-3p hsa-miR-126-3p hsa-miR-451a hsa-miR-630 hsa-miR-215-5p hsa-miR-34a-5p hsa-miR-21-5p hsa-miR-200b-5p hsa-miR-29b-3p hsa-miR-135a-5p hsa-miR-29a-3p
